# Bnc1 (basonuclin zinc finger protein 1)

Organism: Mus musculus
Source: ChIP-Atlas target genes
Method: ChIP-seq peaks within 1 kb of the transcription start site, averaged over public experiments; at most 1,000 genes are listed

Genes ranked by mean peak score (4):
Asmt, Oasl1, Rps29, Mtrnr2l7
